# high voltage-gated calcium channel activity

Organism: Mus musculus
Source: Gene Ontology annotations
Aspect: molecular function
Evidence codes: IBA biological aspect of ancestor; IDA direct assay; IEA electronic annotation; IGI genetic interaction; IMP mutant phenotype; ISO sequence orthology; ISS sequence or structural similarity; TAS traceable author statement

Enables the transmembrane transfer of a calcium ion by a high voltage-gated channel. A high voltage-gated channel is a channel whose open state is dependent on high voltage across the membrane in which it is embedded.

Genes annotated directly (11):
- Cacna1a (calcium channel, voltage-dependent, P/Q type, alpha 1A subunit): enables, IMP (occurs in Purkinje cell; occurs in cerebellum) PMID:10908603; IMP (occurs in granule cell; occurs in cerebellum) PMID:11344116; IMP (occurs in neuron; occurs in dorsal root ganglion) PMID:11718712; IGI with Cacnb1 PMID:11756409; 13 more
- Cacna1b (calcium channel, voltage-dependent, N type, alpha 1B subunit): enables, IDA PMID:23648579; IBA; ISO
- Cacna1c (calcium channel, voltage-dependent, L type, alpha 1C subunit): enables, ISS; IBA; ISO
- Cacna1d (calcium channel, voltage-dependent, L type, alpha 1D subunit): contributes to, IEA; ISO | enables, IDA PMID:12900400; IDA PMID:31848688; IBA; ISO
- Cacna1e (calcium channel, voltage-dependent, R type, alpha 1E subunit): enables, IBA
- Cacna1f (calcium channel, voltage-dependent, alpha 1F subunit): enables, IBA; ISO
- Cacna1s (calcium channel, voltage-dependent, L type, alpha 1S subunit): enables, IBA; ISO
- Cacnb1 (calcium channel, voltage-dependent, beta 1 subunit): enables, IGI with Cacna1a PMID:11756409; IBA
- Cacnb2 (calcium channel, voltage-dependent, beta 2 subunit): contributes to, IEA; ISO | enables, TAS PMID:10494839; IBA
- Cacnb3 (calcium channel, voltage-dependent, beta 3 subunit): enables, TAS PMID:10494839; IBA
- Cacnb4 (calcium channel, voltage-dependent, beta 4 subunit): enables, TAS PMID:10494839; IBA

Identifier: GO:0008331
Synonyms: high voltage gated calcium channel activity; high voltage-dependent calcium channel activity
Parent terms: is a voltage-gated calcium channel activity
